learning
Xenopus tropicalis, Gene Ontology annotations

Any process in an organism in which a relatively long-lasting adaptive behavioral change occurs as the result of experience.

Identifier: GO:0007612
Parent terms: is a learning or memory
Child terms with annotated genes: associative learning (4)
Aspect: biological process
Evidence codes: IBA biological aspect of ancestor

Genes annotated directly: involved in, IBA (4):
- cntnap2 (contactin associated protein 2)
- nrxn1 (neurexin 1)
- nrxn2 (neurexin 2)
- nrxn3 (neurexin 3)

Further genes annotated to more specific terms (4):
- foxb1 (forkhead box B1)
- shank1 (SH3 and multiple ankyrin repeat domains 1)
- shank2 (SH3 and multiple ankyrin repeat domains 2)
- shank3 (SH3 and multiple ankyrin repeat domains 3)
